Organism: Candida albicans SC5314
Source: Gene Ontology annotations
Aspect: cellular component
Evidence codes: IBA biological aspect of ancestor

Genes annotated directly: part of, IBA (5):
- CAALFM_CR08930CA (uncharacterized protein)
- LSM5
- LSM7
- SMX4 (U4/U6-U5 snRNP complex subunit)
- SNP3 (Sm-like protein)

GO term: Lsm1-7-Pat1 complex
A conserved, heteroheptameric, cytoplasmic protein complex composed of Lsm1, Lsm2, Lsm3, Lsm4, Lsm5, Lsm6, Lsm7, and Pat1, or orthologs thereof, that shows a strong binding preference for oligoadenylated RNAs over polyadenylated RNAs. May bind further associated proteins. Facilitates the deadenylation-dependent decapping of mRNA in the P-body thereby regulating mRNA decay and subsequent degradation by the 5' to 3' pathway.
Identifier: GO:1990726
Parent terms: is a Sm-like protein family complex
